Streptococcal pneumonia
Homo sapiens, Enrichr library DisGeNET

Set type: genes associated with a disease
Resource: https://www.disgenet.org

Genes (38):
- PROCR (protein C receptor)
- MYDGF (myeloid derived growth factor)
- MASP2 (MBL associated serine protease 2)
- MBL2 (mannose binding lectin 2)
- MED1 (mediator complex subunit 1)
- DEFB4A (defensin beta 4A)
- LCN2 (lipocalin 2)
- MBL3P (mannose-binding lectin family member 3, pseudogene)
- IL17D (interleukin 17D)
- TREM1 (triggering receptor expressed on myeloid cells 1)
- PLG (plasminogen)
- CEBPD (CCAAT enhancer binding protein delta)
- RPL22 (ribosomal protein L22)
- IL37 (interleukin 37)
- MAPK3 (mitogen-activated protein kinase 3)
- TRIP10 (thyroid hormone receptor interactor 10)
- CCL5 (C-C motif chemokine ligand 5)
- SIRT1 (sirtuin 1)
- IL27 (interleukin 27)
- IL6 (interleukin 6)
- TFPI (tissue factor pathway inhibitor)
- DOCK3 (dedicator of cytokinesis 3)
- NLRP3 (NLR family pyrin domain containing 3)
- PKD1 (polycystin 1, transient receptor potential channel interacting)
- PTGS2 (prostaglandin-endoperoxide synthase 2)
- CRP (C-reactive protein)
- IRAK3 (interleukin 1 receptor associated kinase 3)
- ACTB (actin beta)
- SELPLG (selectin P ligand)
- SERPINE1 (serpin family E member 1)
- POTEF (POTE ankyrin domain family member F)
- CDKN3 (cyclin dependent kinase inhibitor 3)
- MAPK1 (mitogen-activated protein kinase 1)
- CXCL8 (C-X-C motif chemokine ligand 8)
- PPBP (pro-platelet basic protein)
- TLR2 (toll like receptor 2)
- PEBP1 (phosphatidylethanolamine binding protein 1)
- PTAFR (platelet activating factor receptor)
